# aspartate transmembrane transport

Organism: Danio rerio
Source: Gene Ontology annotations
Aspect: biological process
Evidence codes: IBA biological aspect of ancestor

The process in which aspartate is transported across a lipid bilayer, from one side of a membrane to the other.

Genes annotated directly: involved in, IBA (6):
si:zfos-323e3.4, slc25a22a, lrrc8da, slc25a22b, lrrc8c, lrrc8ab

Further genes annotated to more specific terms (1):
- slc1a2b (solute carrier family 1 member 2b)

Identifier: GO:0015810
Parent terms: is a amino acid transmembrane transport; is a C4-dicarboxylate transport; is a acidic amino acid transport; is a nitrogen compound transport; is a carboxylic acid transmembrane transport
Child terms with annotated genes: L-aspartate transmembrane transport (3)
